CPEB3 (Homo sapiens): relations recorded in MSigDB transcription factor motif sets

CPEB3 has its expression controlled by ESR1; FOXA1; FOXF2; FOXJ1; FOXO4; GFI1; GTF3A; REPIN1; SP3; SRY; TCF3; TFAP4; ZIC1.